Organism: Caenorhabditis elegans
Source: WormCat

Genes (139):
- flp-16 (GQTFVRF-amide)
- flp-15 (FMRF-Like Peptide)
- npr-15 (Neuropeptide receptor 15)
- npr-26 (G-protein coupled receptors family 1 profile domain-containing protein)
- nlp-58 (Neuropeptide-Like Protein)
- npr-23 (G-protein coupled receptors family 1 profile domain-containing protein)
- nlp-69 (Neuropeptide-Like Protein)
- pals-37 (Protein containing ALS2cr12 (ALS2CR12) signature)
- flp-4 (FMRF-Like Peptide)
- flp-33 (FMRF-Like Peptide)
- flp-28 (FMRF-Like Peptide)
- flp-34 (FMRF-Like Peptide)
- flp-27 (EASAFGDIIGELKGKGLGGRMRF-amide)
- nlp-18 (Neuropeptide-Like Protein)
- nlp-23 (Neuropeptide-Like Protein)
- nlp-47 (Neuropeptide-Like Protein)
- npr-34 (G-protein coupled receptors family 1 profile domain-containing protein)
- npr-16 (G-protein coupled receptors family 1 profile domain-containing protein)
- nlp-25 (Neuropeptide-Like Protein)
- nlp-40 (Peptide P4)
- npr-24 (G-protein coupled receptors family 1 profile domain-containing protein)
- nlp-6 (Neuropeptide-Like Protein)
- flp-17 (FMRF-Like Peptide)
- sbt-1 (Neuroendocrine protein 7B2)
- nlp-81 (Neuropeptide-Like Protein)
- npr-9 (Galanin-like G-protein coupled receptor npr-9)
- npr-27 (G-protein coupled receptors family 1 profile domain-containing protein)
- npr-7 (G-protein coupled receptors family 1 profile domain-containing protein)
- nlp-71 (Neuropeptide-Like Protein)
- nlp-56 (Neuropeptide-Like Protein)
- npr-11 (Putative neuropeptide Y receptor 11)
- flp-5 (GAKFIRF-amide)
- npr-32 (G-protein coupled receptors family 1 profile domain-containing protein)
- nlp-36 (Neuropeptide-like peptide 36)
- nlp-61 (Neuropeptide-Like Protein)
- nlp-62 (Neuropeptide)
- flp-23 (VVGQQDFLRF-amide)
- npr-10 (G-protein coupled receptors family 1 profile domain-containing protein)
- mihp-1 (MIP-1-5)
- nlp-59 (Neuropeptide-Like Protein)
- nlp-82 (Neuropeptide-Like Protein)
- npr-8 (G-protein coupled receptors family 1 profile domain-containing protein;putative G-protein coupled receptor npr-8)
- nlp-13 (Neuropeptide-Like Protein)
- nlp-39 (Neuropeptide-Like Protein)
- npr-17 (putative G-protein coupled receptor C06G4.5)
- nlp-26 (Neuropeptide-Like Protein)
- nlp-7 (Neuropeptide-like protein 7)
- nlp-67 (Neuropeptide-Like Protein)
- npr-14 (G-protein coupled receptors family 1 profile domain-containing protein)
- nlp-68 (Neuropeptide-like protein 68)
- npr-35 (G-protein coupled receptors family 1 profile domain-containing protein)
- npr-30 (G-protein coupled receptors family 1 profile domain-containing protein)
- nlp-43 (Neuropeptide-Like Protein)
- flp-6 (QQDSEVEREMM)
- flp-22 (SPSAKWMRF-amide 3)
- nlp-8 (SFDRMGGTEFGLM)
- nlp-66 (Neuropeptide-Like Protein)
- nlp-41 (Neuropeptide-Like Protein)
- npr-1 (Neuropeptide receptor npr-1)
- nlp-29 (QWGYGGY-amide)
- nlp-2 (Neuropeptide-Like Protein)
- nlp-50 (Neuropeptide-Like Protein)
- nlp-15 (Neuropeptide-Like Protein)
- nlp-63 (Neuropeptide-Like Protein)
- nlp-48 (Neuropeptide-Like Protein)
- frpr-4 (G-protein coupled receptors family 1 profile domain-containing protein)
- npr-6 (G-protein coupled receptors family 1 profile domain-containing protein)
- pdf-2 (Pigment dispersing factor homolog pdf-2)
- nlp-11 (Neuropeptide-like peptide 11)
- flp-7 (TPMQRSSMVRF-amide 2)
- nlp-9 (Neuropeptide-Like Protein)
- nlp-1 (Neuropeptide-like protein 1)
- mihp-2 (Neuropeptide CCHamide-1)
- nlp-16 (Histidine-rich glycoprotein-like)
- nlp-4 (Transthyretin-like family protein)
- flp-26 (GGAGEPLAFSPDMLSLRF-amide)
- nlp-55 (Neuropeptide-Like Protein)
- nlp-27 (Neuropeptide-Like Protein)
- nlp-52 (Neuropeptide-Like Protein)
- npr-21 (G-protein coupled receptors family 1 profile domain-containing protein)
- capa-1 (LYMARV-amide)
- nlp-46 (Neuropeptide-Like Protein)
- flp-11 (SPLDEEDFAPESPLQ-amide)
- flp-25 (FMRF-Like Peptide)
- flp-20 (FMRF-Like Peptide)
- flp-10 (FMRF-Like Peptide)
- nlp-34 (Neuropeptide-Like Protein)
- flp-13 (SPSAVPLIRF-amide)
- flp-21 (GLGPRPLRF-amide)
- flp-14 (KHEYLRF-amide 4)
- nspa-9 (Nematode Specific Peptide family, group A)
- nlp-28 (QWGYGGY-amide)
- nlp-45 (Neuropeptide-Like Protein)
- npr-28 (G-protein coupled receptors family 1 profile domain-containing protein)
- npr-31 (G-protein coupled receptors family 1 profile domain-containing protein)
- nlp-51 (Neuropeptide-Like Protein)
- flp-24 (VPSAGDMMVRF-amide)
- flp-18 (SVPGVLRF-amide 3)
- nlp-10 (Neuropeptide-Like Protein)
- nlp-24 (Neuropeptide-Like Protein)
- nlp-60 (Neuropeptide-Like Protein)
- nlp-79 (Neuropeptide-Like Protein)
- npr-4 (G-protein coupled receptors family 1 profile domain-containing protein)
- npr-12 (G-protein coupled receptors family 1 profile domain-containing protein)
- nlp-20 (Neuropeptide-Like Protein)
- npr-19 (G-protein coupled receptors family 1 profile domain-containing protein)
- srlf-1 (SXP/RAL-2 family protein Ani s 5-like cation-binding domain-containing protein)
- flp-12 (FMRF-Like Peptide)
- nlp-35 (Neuropeptide-Like Protein)
- nlp-12 (Neuropeptide-Like Protein)
- nlp-3 (Neuropeptide-Like Protein)
- nlp-5 (Neuropeptide-Like Protein)
- flp-8 (FMRF-Like Peptide)
- nlp-57 (Neuropeptide-Like Protein)
- nlp-53 (Neuropeptide-Like Protein)
- nlp-21 (Neuropeptide-Like Protein)
- nlp-32 (YGGWG-amide)
- ctdh-1 (CalciTonin/Diuretic Hormone 31)
- npr-22 (Neuropeptide receptor 22)
- nlp-64 (Neuropeptide-Like Protein)
- nlp-22 (Neuropeptide-Like Protein)
- flp-19 (WANQVRF-amide)
- nlp-19 (Neuropeptide-Like Protein)
- npr-2 (G-protein coupled receptors family 1 profile domain-containing protein)
- flp-1 (SQPNFLRF-amide)
- npr-20 (Thyrotropin-releasing hormone receptor)
- flp-2 (SPREPIRF-amide)
- flp-9 (KPSFVRF-amide 2)
- npr-33 (G-protein coupled receptors family 1 profile domain-containing protein)
- nlp-76 (Neuropeptide-Like Protein)
- nlp-17 (Neuropeptide-Like Protein)
- nlp-78 (Neuropeptide-Like Protein)
- npr-18 (Neuropeptide receptor 18)
- nlp-80 (Neuropeptide-Like Protein)
- nlp-70 (uncharacterized protein)
- flp-32 (FMRF-Like Peptide)
- npr-13 (G-protein coupled receptors family 1 profile domain-containing protein;G_PROTEIN_RECEP_F1_2 domain-containing protein)
- nlp-14 (Neuropeptide-Like Protein)
- flp-3 (TPLGTMRF-amide)

Category: Neuronal function: synaptic function: neuropeptide
